Organism: Rattus norvegicus
Source: miEAA, miRBase Seed family mature

microRNAs (1):
rno-miR-6215

microRNA set: UUAGGGU
